microRNA set: Citrate cycle (TCA cycle)
Species: Homo sapiens
Database: miEAA, miRPathDB KEGG mature

microRNAs (1):
- hsa-miR-556-5p
